INTS11 (Homo sapiens): relations recorded in curated interaction databases

INTS11 interacts with ANXA7 (IntAct/BioGRID) [PMID 21900206]; APEX1 (BioGRID) [PMID 28986522]; BAG2 (IntAct/BioGRID) [PMID 24981860]; BRD1 (BioGRID) [PMID 31753913]; C1orf94 (IntAct/BioGRID) [PMID 32296183]; CCDC120 (IntAct/BioGRID) [PMID 32296183]; CCNF (BioGRID) [PMID 36114006]; COMMD5 (BioGRID) [PMID 33961781]; CREB5 (IntAct/BioGRID) [PMID 32296183]; CSNK2B (IntAct/BioGRID) [PMID 21900206]; CUL3 (BioGRID) [PMID 35563538]; DHDH (BioGRID) [PMID 33961781]; DSE (IntAct/BioGRID) [PMID 21988832]; ENY2 (IntAct/BioGRID) [PMID 24981860]; ESR1 (IntAct/BioGRID) [PMID 31527615]; ESR2 (BioGRID) [PMID 29509190]; FAM222B (IntAct/BioGRID) [PMID 32296183]; GPS2 (IntAct/BioGRID) [PMID 32296183]; H2BC21 (BioGRID) [PMID 35271311]; H4C1 (BioGRID) [PMID 30804502]; H4C11 (BioGRID) [PMID 30804502]; H4C12 (BioGRID) [PMID 30804502]; H4C13 (BioGRID) [PMID 30804502]; H4C14 (BioGRID) [PMID 30804502]; H4C15 (BioGRID) [PMID 30804502].
INTS11 interacts with H4C16 (BioGRID) [PMID 30804502]; H4C2 (BioGRID) [PMID 30804502]; H4C3 (BioGRID) [PMID 30804502]; H4C4 (BioGRID) [PMID 30804502]; H4C5 (BioGRID) [PMID 30804502]; H4C6 (BioGRID) [PMID 30804502]; H4C8 (BioGRID) [PMID 30804502]; H4C9 (BioGRID) [PMID 30804502]; HSF4 (IntAct/BioGRID) [PMID 32296183]; IMMP1L (IntAct/BioGRID) [PMID 31617661]; IMMP2L (IntAct/BioGRID) [PMID 31617661]; INF2 (BioGRID) [PMID 33961781]; INTS1 (IntAct/BioGRID) [PMID 20133760, 32647223]; INTS10 (IntAct/BioGRID) [PMID 16239144, 28396433, 32647223, 33548203]; INTS13 (IntAct) [PMID 32647223, 33548203]; INTS14 (IntAct/BioGRID) [PMID 26496610, 32647223, 33548203]; INTS2 (BioGRID) [PMID 16239144]; INTS3 (IntAct/BioGRID) [PMID 20133760, 28396433]; INTS4 (IntAct/BioGRID) [PMID 26344197, 28396433, 32647223, 33548203, 36180473]; INTS5 (BioGRID) [PMID 20133760]; INTS6 (BioGRID) [PMID 20133760, 34004147]; INTS7 (IntAct/BioGRID) [PMID 26344197, 32647223]; INTS9 (IntAct/BioGRID/HPRD) [PMID 15684398, 16239144, 24981860, 26344197, 28396433, 32647223 and 3 more]; KPNA1 (BioGRID) [PMID 33961781]; KRTAP15-1 (IntAct/BioGRID) [PMID 32296183].
INTS11 interacts with KRTAP26-1 (IntAct/BioGRID) [PMID 32296183]; LASP1 (IntAct/BioGRID) [PMID 32296183]; LENG8 (IntAct/BioGRID) [PMID 32296183]; LY86 (BioGRID) [PMID 33961781]; MDFI (IntAct/BioGRID/HPRD) [PMID 16189514]; MYC (BioGRID) [PMID 29467282]; NABP1 (IntAct/BioGRID) [PMID 26496610]; NABP2 (BioGRID) [PMID 33961781]; NEK4 (IntAct/BioGRID) [PMID 25798074]; NME3 (IntAct/BioGRID) [PMID 24981860]; NSMF (BioGRID) [PMID 31953354]; OTX1 (IntAct/BioGRID) [PMID 32296183]; OXER1 (IntAct/BioGRID) [PMID 32296183]; PARP1 (BioGRID) [PMID 35013556]; PKN1 (IntAct/BioGRID) [PMID 32296183]; PLK1 (IntAct/BioGRID) [PMID 21900206]; PLSCR1 (IntAct/BioGRID/HPRD) [PMID 16189514]; PLSCR4 (IntAct/BioGRID) [PMID 32296183]; POLR2A (BioGRID) [PMID 16239144]; POLR2B (BioGRID) [PMID 35271311]; POLR2E (BioGRID) [PMID 35271311]; POLR2F (BioGRID) [PMID 35271311]; POLR2I (BioGRID) [PMID 35271311]; POLR2K (BioGRID) [PMID 35271311]; PPP2CA (IntAct/BioGRID) [PMID 26496610, 28330616, 34004147, 35271311].
INTS11 interacts with PPP2CB (IntAct/BioGRID) [PMID 26496610]; PPP2R1A (IntAct/BioGRID) [PMID 26496610, 28330616]; PRKN (BioGRID) [PMID 35256949]; PROP1 (IntAct/BioGRID) [PMID 32296183]; PRR35 (IntAct/BioGRID) [PMID 32296183]; PTPRN2 (IntAct/BioGRID) [PMID 27880917]; RAD9B (BioGRID) [PMID 33961781]; RAF1 (BioGRID) [PMID 36244648]; RIGI (BioGRID) [PMID 32513696]; RPL35A (IntAct/BioGRID) [PMID 24981860]; RPLP1 (IntAct/BioGRID) [PMID 24981860]; SEM1 (BioGRID) [PMID 16239144, 35271311]; SNRPC (IntAct/BioGRID) [PMID 32296183]; SOX2 (IntAct/BioGRID) [PMID 23667531]; SPAG8 (IntAct/BioGRID) [PMID 32296183]; SPIC (IntAct/BioGRID) [PMID 32296183]; SSRP1 (BioGRID) [PMID 35271311]; STAU1 (BioGRID) [PMID 30948266]; SUPT5H (BioGRID) [PMID 35271311]; TBX6 (IntAct/BioGRID) [PMID 32296183]; TCF7L2 (IntAct/BioGRID) [PMID 32296183]; TFG (IntAct/BioGRID) [PMID 32296183]; THBS3 (BioGRID) [PMID 26186194]; TK1 (IntAct/BioGRID) [PMID 21900206]; TLX3 (IntAct/BioGRID) [PMID 32296183].
INTS11 interacts with TOP3B (BioGRID) [PMID 35748872]; TRIM25 (IntAct/BioGRID) [PMID 23853584, 29117863]; TRIM28 (BioGRID) [PMID 29955894]; TRIP13 (IntAct/BioGRID/HPRD) [PMID 16189514, 28514442, 33961781]; USP2 (IntAct/BioGRID) [PMID 32296183]; VAC14 (IntAct/BioGRID) [PMID 32296183]; VENTX (IntAct/BioGRID) [PMID 32296183]; YPEL3 (BioGRID) [PMID 32296183]; ZC3H10 (IntAct/BioGRID) [PMID 32296183]; ZIC1 (IntAct/BioGRID) [PMID 32296183]; ZNG1A (BioGRID) [PMID 26186194].
INTS11 is in a complex with BRCA2 (CORUM) [PMID 16239144]; INTS1 (IntAct/CORUM) [PMID 14681455, 16239144, 32647223, 32697989, 33548203]; INTS10 (IntAct/CORUM) [PMID 14681455, 16239144, 32647223, 32697989, 33548203]; INTS12 (IntAct/CORUM) [PMID 14681455, 16239144, 32647223, 32697989, 33548203]; INTS13 (IntAct) [PMID 14681455, 32647223, 32697989, 33548203]; INTS14 (IntAct) [PMID 14681455, 32647223, 32697989, 33548203]; INTS2 (IntAct/CORUM) [PMID 14681455, 16239144, 32647223, 32697989, 33548203]; INTS3 (IntAct/CORUM) [PMID 14681455, 16239144, 32647223, 32697989, 33548203]; INTS4 (IntAct/CORUM) [PMID 14681455, 16239144, 32647223, 32697989, 33548203]; INTS5 (IntAct/CORUM) [PMID 14681455, 16239144, 32647223, 32697989, 33548203]; INTS6 (IntAct/CORUM) [PMID 14681455, 16239144, 32647223, 32697989, 33548203]; INTS7 (IntAct/CORUM) [PMID 14681455, 16239144, 32647223, 32697989, 33548203]; INTS8 (IntAct/CORUM) [PMID 14681455, 16239144, 32647223, 32697989, 33548203]; INTS9 (IntAct/CORUM) [PMID 14681455, 16239144, 32647223, 32697989, 33548203]; LENG8 (CORUM) [PMID 16239144]; POLR2A (CORUM) [PMID 16239144]; POLR2B (CORUM) [PMID 16239144]; SAC3D1 (CORUM) [PMID 16239144]; SEM1 (CORUM) [PMID 16239144].